# LIN54

Organism: Homo sapiens
Source: Enrichr library BioPlex 2017
Set type: proteins that physically interact with the named protein or belong to its complex
Resource: http://bioplex.hms.harvard.edu/

Genes (10):
- SPINT2 (serine peptidase inhibitor, Kunitz type 2)
- CAMK2D (calcium/calmodulin dependent protein kinase II delta)
- PSMC3 (proteasome 26S subunit, ATPase 3)
- MYBL1 (MYB proto-oncogene like 1)
- L3MBTL2 (L3MBTL histone methyl-lysine binding protein 2)
- IKZF5 (IKAROS family zinc finger 5)
- RPN2 (ribophorin II)
- TUSC3 (tumor suppressor candidate 3)
- LIN37 (lin-37 DREAM MuvB core complex component)
- LIN9 (lin-9 DREAM MuvB core complex component)
